GOMF_GROWTH_FACTOR_ACTIVITY
Mus musculus, MSigDB 2026.2.Mm, GO molecular function

growth factor activity

Exact source: GO:0008083

Members (127):
Fgf17, Fgf14, Nenf, Il11, Pdgfc, Pdgfd, Fgf4, Pdgfa, Gdf2, Gdf10, Vegfc, Fgf10, Vegfd, Cdnf, Fgf23, Bdnf, Amh, Cers1, Osgin1, Btc, Il12a, Egf, Fgf16, Bmp2, Gdf7,
Nodal, Ccn2, Il4, Hgf, Fgf2, Areg, Bmp4, Bmp15, Tgfb1, Ptn, Gdf5, Ambn, Vegfb, Pdgfb, Ntf5, Tgfb3, Igf2, Fgf13, Gdf11, Lefty1, Agt, Rabep2, Mdk, Bmp8a, Fgf12,
Reg3b, Ntf3, Fgf15, Cntf, Il6, Inhbe, Il7, Fgf18, Artn, Hspe1-rs1, Il3, Csf3, Pgf, Fgf11, Lif, Reg3g, Mstn, Jag2, Epgn, Gdf6, Fgf20, Fgf1, Bmp10, Cripto, Il9,
Inhbb, Osm, Fbrs, Rabep1, Nrg1, Gh, Bmp5, Gdf3, Fgf7, Il12b, Vegfa, Amelx, Prl2c2, Gkn1, Ereg, Gdnf, Tgfb2, Il2, Fgf9, Reg3a, Fgf22, Il5, Tgfa, Igf1, Fgf5,
Gdf15, Gdf9, Inhbc, Fgf6, Hdgf, Fgf21, Reg1, Bmp8b, Ccn5, Bmp6, Inha, Bmp7, Pspn, Ngf, Fgf8, Clec11a, Inhba, Fgf3, Hbegf, Lefty2, Angptl3, Csf1, Csf2, Nrtn, Prl2c3,
Bmp3, Reg2
